Organism: Mus musculus
Source: miEAA, miRPathDB GO Biological process mature

microRNAs (1):
mmu-miR-2861

microRNA set: negative regulation of glycolytic process
